Organism: Homo sapiens
Source: ChEA3 tissue library, other lower GI
Content: genes co-expressed with the factor in samples of this tissue

Co-expressed genes (300):
MOSPD2, ZXDB, LYSMD3, WDR26, SLC36A4, BPNT2, MANEA, ZBTB33, ADAM10, ZNF449, C5orf22, FKTN, RB1, POLR2M, PTPN11, RIMOC1, WDR47, AFF4, ADAM17, ZBTB6, ATAD1, STRN, UBE2D3, PIGK, FHIP2A,
CHIC1, ZFP28, USO1, PPP2R5E, CLIC4, TRPC1, ZNF25, HSPA13, MTMR6, KLHL9, CALM2P2, MOB1B, MBTPS2, PRKCI, TMED8, GNAQ, CAMSAP2, CACNA2D1, MMGT1, TNKS2, PURB, NMD3, SLC30A6, PRKAR1A, RBMS1,
TMX3, RAB11FIP2, SOCS4, FRS2, ANKRD13C, PPP3R1, NUFIP2, UHMK1, TRAK2, JMY, QKI, GNPDA2, EXOC5, ATP11C, CDC73, SPART, EXOC8, MAP3K7, CCNJ, KPNA4, PLAA, C6orf120, TRAPPC6B, PPP3CB, ZKSCAN8,
MAP4K5, RAB12, TMEM263, TBC1D15, ERGIC2, CEP120, FGF2, KATNAL1, MAP3K2, CHM, SOAT1, SLAIN2, DCTN4, MTMR2, GTF2A1, WWC2, ZMPSTE24, PLEKHA8, RNF139, VAMP7, DDX6, ARPP19, BTBD1, LTN1, SLC30A7,
SIRT1, FAM8A1, UBE2D1, FBXO11, CDC50A, BNIP2, LARP4, GOLT1B, POT1, ZHX1, ABCE1, STYX, FBXO30, SEL1L, RAB5A, CUL4B, DPP8, UBQLN1, FBXL3, IGIP, RRM2B, CPNE3, SLC7A6, CLOCK, RBM27,
RANBP6, TRMT1L, RNF38, NCOA3, FAM171B, SS18, LATS1, DIMT1, SMIM13, HAUS6, EOGT, MSL2, MYSM1, YIPF6, UBE2G1, ZNF41, RWDD4, BRAF, SLC71A1, CLDND1, PABIR1, PATE2, PRKAA1, MEX3C, TMED7,
ZBTB1, SEPTIN10, PPP1CB, TIGD7, SLC35A5, MIER1, SLC38A2, SPATA31H1, TBC1D23, GPR180, KCTD9, MFAP3, ZNF770, STAM2, TRUB1, NEDD1, SGPP1, IPO7, MINDY3, OTUD4, PIK3CA, WDR36, SOCS5, HCFC2, RC3H2,
GULP1, ETAA1, CDC27, DESI2, TNPO1, PAK2, OPN1SW, TUBE1, WDR44, GABPA, ZBTB11, TMEM106B, SLC25A46, EIF2AK2, FBXO28, SLC19A2, NRAS, DDX3X, BMI1, RBM18, RANBP9, PAQR3, C5orf15, MAK16, TMX1,
DCUN1D4, WDFY1, CAPZA1, BBS10, EPS15, ZFAND5, PTAR1, TBCEL, USPL1, SCYL2, AKAP11, IKZF5, ZFP1, PJA2, OSBPL8, ZDHHC2, ZBTB41, NR1D2, GSK3B, FYTTD1, PRKD3, VAMP4, MAPK1IP1L, TAF9B, CNEP1R1,
AC069282.6, UBXN2B, YOD1, CUL2, CANX, MINAR1, ZNF654, TRAPPC13, PTPN12, CBFB, CNOT6, CRYZP1, MARCHF5, AP1G1, PRPS1P2, CATSPERE, ZC3H7A, ETV3, SAR1A, IMPACT, CERT1, OSBPL11, ATF2, AIDA, PPTC7,
LEMD3, INTS2, YWHAZ, RBBP9, BROX, DIPK1A, GNAI1, ZFP69, AZI2, TMED2, PRDM10, TRIM23, MAPK8, FZD6, ZNF146, SNTB2, COG6, PRRC1, ZBTB2, UBA3, CTBS, SMARCAD1, CGGBP1, TRIM33, ABHD13,
TLK1, NAA30, SEC24B, IDE, TSEN15, ITCH, TIPRL, SERINC3, FMR1, KPNA1, DCUN1D1, ATP6V1C1, USP14, TASOR, DNAJB4, MTX3, G3BP2, GNA13, LIG4, ELOVL5, RNF146, FEM1B, ITGAV, BTBD10, NFAT5

Transcription factor: ZBTB21 (zinc finger and BTB domain containing 21)
